microRNA set: brassinosteroid biosynthetic process (GO:0016132)
Species: Homo sapiens
Database: miEAA, GO Annotations indirect mature

microRNAs (15):
- hsa-miR-1260b
- hsa-miR-1268a
- hsa-miR-1268b
- hsa-miR-218-5p
- hsa-miR-335-5p
- hsa-miR-34a-5p
- hsa-miR-374b-3p
- hsa-miR-425-5p
- hsa-miR-451b
- hsa-miR-4747-5p
- hsa-miR-4766-3p
- hsa-miR-5196-5p
- hsa-miR-6853-5p
- hsa-miR-7-5p
- hsa-miR-7156-3p
